GO term: phosphatidylethanolamine transfer activity
Species: Macaca mulatta
Database: Gene Ontology annotations
Description: Removes phosphatidylethanolamine from a membrane or a monolayer lipid particle, transports it through the aqueous phase while protected in a hydrophobic pocket, and brings it to an acceptor membrane or lipid particle.
Identifier: GO:1904121
Synonyms: phosphatidylethanolamine carrier activity
Parent terms: is a phospholipid transfer activity
Aspect: molecular function
Evidence codes: IBA biological aspect of ancestor; IEA electronic annotation

Genes annotated directly (2):
- PLTP (phospholipid transfer protein): enables, IEA; IBA
- MTTP (microsomal triglyceride transfer protein): enables, IEA
